# regulation of long-term synaptic depression (GO:1900452)

Organism: Mus musculus
Source: miEAA, GO Annotations indirect mature

microRNAs (28):
mmu-miR-466l-5p, mmu-miR-5101, mmu-miR-5127, mmu-miR-3110-5p, mmu-miR-3471, mmu-miR-466f, mmu-miR-1981-5p, mmu-miR-149-5p, mmu-miR-1971, mmu-miR-150-5p, mmu-miR-1896, mmu-miR-129-5p, mmu-miR-3087-3p, mmu-miR-325-3p, mmu-miR-24-3p, mmu-miR-5125, mmu-miR-3470b, mmu-miR-3089-3p, mmu-let-7b-5p, mmu-miR-466i-5p, mmu-miR-466d-5p, mmu-miR-26a-5p, mmu-miR-3105-3p, mmu-miR-669o-5p, mmu-miR-466k,
mmu-miR-15a-5p, mmu-miR-669c-5p, mmu-miR-669b-5p
